Structure: hindbrain neural plate
Species: Danio rerio
Database: Alliance of Genome Resources curated wild-type expression
Description: Portion of posterior neural plate  that gives rise to the hindbrain neural keel.
Identifier: ZFA:0007022
Parent terms: is a anatomical entity; is a portion of tissue; part of posterior neural plate
Aspect: zebrafish anatomy

Genes expressed here (185):
- ackr3b: (Segmentation:5-9 somites, RNA in situ); (Segmentation:1-4 somites, RNA in situ); 1 more
- acss1: (Segmentation:5-9 somites, RNA in situ); (Segmentation:10-13 somites, RNA in situ); 1 more
- adarb1a: (Segmentation:5-9 somites, RNA in situ) PMID:24818983
- amotl2a (angiomotin like 2a): (Segmentation:5-9 somites, RNA in situ); (Segmentation:10-13 somites, RNA in situ); 2 more
- arhgef2a: (Segmentation:10-13 somites, RNA in situ); (Segmentation:5-9 somites, RNA in situ); 1 more
- ascl1b (achaete-scute family bHLH transcription factor 1b): (Segmentation:1-4 somites, RNA in situ); (Segmentation:10-13 somites, RNA in situ); 1 more
- azin1a: (Segmentation:5-9 somites, RNA in situ); (Segmentation:1-4 somites, RNA in situ); 1 more
- badb: (Segmentation:10-13 somites, RNA in situ); (Segmentation:5-9 somites, RNA in situ); 1 more
- bckdk: (Segmentation:1-4 somites, RNA in situ); (Segmentation:10-13 somites, RNA in situ); 1 more
- bdnf: (Segmentation:5-9 somites, RNA in situ); (Segmentation:10-13 somites, RNA in situ); 1 more
- bicra: (Segmentation:10-13 somites, RNA in situ); (Segmentation:5-9 somites, RNA in situ); 1 more
- boc: (Segmentation:5-9 somites, RNA in situ); (Segmentation:1-4 somites, RNA in situ); 1 more
- btbd6a: (Segmentation:1-4 somites, RNA in situ) PMID:20080956
- btg1: (Segmentation:5-9 somites, RNA in situ); (Segmentation:10-13 somites, RNA in situ); 1 more
- btg2: (Segmentation:10-13 somites, RNA in situ); (Segmentation:1-4 somites, RNA in situ); 1 more
- ca8: (Segmentation:10-13 somites, RNA in situ); (Segmentation:1-4 somites, RNA in situ); 1 more
- casz1: (Segmentation:1-4 somites, RNA in situ); (Segmentation:10-13 somites, RNA in situ); 1 more
- cbfa2t2: (Segmentation:1-4 somites, RNA in situ); (Segmentation:5-9 somites, RNA in situ); 1 more
- ccn1: (Segmentation:1-4 somites, RNA in situ); (Segmentation:5-9 somites, RNA in situ); 1 more
- ccnjl: (Segmentation:5-9 somites, RNA in situ); (Segmentation:10-13 somites, RNA in situ); 1 more
- clic4: (Segmentation:10-13 somites, RNA in situ); (Segmentation:1-4 somites, RNA in situ); 1 more
- cnp (2',3'-cyclic nucleotide 3' phosphodiesterase): (Segmentation:5-9 somites, RNA in situ); (Segmentation:10-13 somites, RNA in situ); 1 more
- cntfr: (Segmentation:10-13 somites, RNA in situ); (Segmentation:1-4 somites, RNA in situ); 1 more
- col15a1b: (Segmentation:5-9 somites, RNA in situ); (Segmentation:1-4 somites, RNA in situ); 1 more
- col18a1a: (Segmentation:5-9 somites, RNA in situ); (Segmentation:10-13 somites, RNA in situ); 1 more
- col7a1l: (Segmentation:5-9 somites, RNA in situ); (Segmentation:10-13 somites, RNA in situ); 1 more
- crabp2a: (Segmentation:5-9 somites, RNA in situ); (Segmentation:1-4 somites, RNA in situ); 1 more
- crabp2b: (Segmentation:10-13 somites, RNA in situ); (Segmentation:5-9 somites, RNA in situ); 1 more
- cux2a (cut like homeobox 2a): (Segmentation:10-13 somites, RNA in situ); (Segmentation:1-4 somites, RNA in situ); 1 more
- cxcr4b: (Segmentation:5-9 somites, RNA in situ); (Segmentation:1-4 somites, RNA in situ); 1 more
- cyp26a1: (Gastrula:Bud, RNA in situ) PMID:23937294; (Gastrula:90%-epiboly, RNA in situ) PMID:21539831; 1 more
- cyp26b1 (cytochrome P450 family 26 subfamily B member 1): (Segmentation:1-4 somites, RNA in situ) PMID:15661642
- dbx1a: (Gastrula:90%-epiboly, RNA in situ) PMID:7907015; (Gastrula:Bud, RNA in situ) PMID:9053309
- dbx1b: (Segmentation:10-13 somites, RNA in situ); (Segmentation:1-4 somites, RNA in situ); 1 more
- dcc: (Segmentation:1-4 somites, RNA in situ) PMID:16028271
- dclk2a: (Segmentation:10-13 somites, RNA in situ); (Segmentation:1-4 somites, RNA in situ); 1 more
- ddit4: (Segmentation:5-9 somites, RNA in situ); (Segmentation:1-4 somites, RNA in situ); 1 more
- desma: (Segmentation:10-13 somites, RNA in situ); (Segmentation:5-9 somites, RNA in situ); 1 more
- dla: (Segmentation:5-9 somites, RNA in situ) PMID:9425132; (Segmentation:5-9 somites, RNA in situ); 2 more
- dlb: (Segmentation:5-9 somites, RNA in situ) PMID:9425132
- dld: (Segmentation:5-9 somites, RNA in situ) PMID:9425132; (Gastrula:Bud, RNA in situ) PMID:19056830
- dlst (dihydrolipoamide S-succinyltransferase): (Segmentation:1-4 somites, RNA in situ); (Segmentation:10-13 somites, RNA in situ); 1 more
- dnai4: (Segmentation:1-4 somites, RNA in situ); (Segmentation:10-13 somites, RNA in situ); 1 more
- dusp2: (Segmentation:1-4 somites, RNA in situ) PMID:19874812; (Segmentation:1-4 somites, RNA in situ); 2 more
- dusp6: (Segmentation:1-4 somites, RNA in situ) PMID:29496480
- efemp2b: (Segmentation:10-13 somites, RNA in situ); (Segmentation:1-4 somites, RNA in situ); 1 more
- efnb2a: (Segmentation:1-4 somites, RNA in situ); (Segmentation:10-13 somites, RNA in situ); 1 more
- egfl6: (Segmentation:5-9 somites, RNA in situ); (Segmentation:5-9 somites, RNA in situ) PMID:27780917; 2 more
- egr2b: (Gastrula:90%-epiboly, RNA in situ) PMID:19111617; (Gastrula:90%-epiboly, RNA in situ) PMID:12091302; 9 more
- eif4ebp3l: (Segmentation:10-13 somites, RNA in situ); (Segmentation:5-9 somites, RNA in situ); 1 more
- elavl3 (ELAV like RNA binding protein 3): (Segmentation:1-4 somites, RNA in situ) PMID:15581883
- en2a: (Segmentation:5-9 somites, RNA in situ) PMID:21467072
- entpd1: (Segmentation:10-13 somites, RNA in situ); (Segmentation:5-9 somites, RNA in situ); 1 more
- epha4a: (Segmentation:1-4 somites, RNA in situ); (Segmentation:10-13 somites, RNA in situ); 1 more
- ephb4a: (Segmentation:1-4 somites, RNA in situ); (Segmentation:10-13 somites, RNA in situ); 1 more
- etv4: (Segmentation:1-4 somites, RNA in situ) PMID:29496480
- etv5b: (Segmentation:10-13 somites, RNA in situ); (Segmentation:5-9 somites, RNA in situ); 1 more
- ext1a: (Segmentation:1-4 somites, RNA in situ) PMID:15614771
- fgf3: (Gastrula:90%-epiboly, RNA in situ) PMID:17522161
- fgf8a: (Segmentation:1-4 somites, RNA in situ) PMID:17195184; (Gastrula:90%-epiboly, RNA in situ) PMID:9609821
- fscn1a: (Segmentation:5-9 somites, RNA in situ); (Segmentation:1-4 somites, RNA in situ); 1 more
- gars1: (Segmentation:10-13 somites, RNA in situ); (Segmentation:5-9 somites, RNA in situ); 1 more
- gbx1: (Segmentation:5-9 somites, RNA in situ); (Segmentation:10-13 somites, RNA in situ); 2 more
- gpd1b: (Segmentation:1-4 somites, RNA in situ); (Segmentation:5-9 somites, RNA in situ); 1 more
- her4.2: (Segmentation:1-4 somites, RNA in situ); (Segmentation:10-13 somites, RNA in situ); 1 more
- her4.5: (Segmentation:10-13 somites, RNA in situ); (Segmentation:5-9 somites, RNA in situ); 1 more
- hes1: (Segmentation:5-9 somites, RNA in situ); (Segmentation:1-4 somites, RNA in situ); 1 more
- hnf1ba: (Segmentation:1-4 somites, RNA in situ) PMID:16102743; (Segmentation:1-4 somites, RNA in situ) PMID:11731484; 3 more
- hoxa2b: (Segmentation:5-9 somites, RNA in situ); (Segmentation:10-13 somites, RNA in situ); 1 more
- hoxa3a: (Segmentation:5-9 somites, RNA in situ); (Segmentation:1-4 somites, RNA in situ); 1 more
- hoxb1a: (Segmentation:5-9 somites, RNA in situ); (Segmentation:1-4 somites, RNA in situ); 2 more
- hoxb1b (homeobox B1b): (Segmentation:5-9 somites, RNA in situ) PMID:21467072; (Gastrula:Bud, RNA in situ) PMID:25150888; 3 more
- hoxb2a (homeobox B2a): (Segmentation:5-9 somites, RNA in situ); (Segmentation:10-13 somites, RNA in situ); 1 more
- hoxd4a: (Segmentation:1-4 somites, RNA in situ) PMID:29496480; (Segmentation:1-4 somites, RNA in situ) PMID:23937294; 3 more
- im:7136505: (Segmentation:1-4 somites, RNA in situ); (Segmentation:10-13 somites, RNA in situ); 1 more
- im:7137339: (Segmentation:10-13 somites, RNA in situ); (Segmentation:1-4 somites, RNA in situ); 1 more
- im:7138733: (Segmentation:1-4 somites, RNA in situ); (Segmentation:5-9 somites, RNA in situ); 1 more
- im:7142667 (im:7142667): (Segmentation:1-4 somites, RNA in situ); (Segmentation:5-9 somites, RNA in situ); 1 more
- im:7158479: (Segmentation:1-4 somites, RNA in situ); (Segmentation:5-9 somites, RNA in situ); 1 more
- im:7159260: (Segmentation:10-13 somites, RNA in situ); (Segmentation:1-4 somites, RNA in situ); 1 more
- inka1b: (Segmentation:1-4 somites, RNA in situ); (Segmentation:5-9 somites, RNA in situ); 1 more
- irx1a: (Segmentation:1-4 somites, RNA in situ) PMID:16217788
- irx1b: (Segmentation:1-4 somites, RNA in situ) PMID:16217788
- irx3a: (Segmentation:10-13 somites, RNA in situ); (Segmentation:1-4 somites, RNA in situ); 2 more
- irx3b: (Segmentation:1-4 somites, RNA in situ) PMID:16217788
- irx4a: (Segmentation:1-4 somites, RNA in situ) PMID:16217788
- irx5a: (Segmentation:5-9 somites, RNA in situ); (Segmentation:10-13 somites, RNA in situ); 2 more
- irx7: (Segmentation:10-13 somites, RNA in situ); (Segmentation:1-4 somites, RNA in situ); 2 more
- kdm5bb: (Segmentation:10-13 somites, RNA in situ); (Segmentation:1-4 somites, RNA in situ); 1 more
- lbr: (Segmentation:1-4 somites, RNA in situ); (Segmentation:10-13 somites, RNA in situ); 1 more
- lbx1a: (Segmentation:1-4 somites, RNA in situ) PMID:22077099
- lbx1b: (Segmentation:1-4 somites, RNA in situ); (Segmentation:1-4 somites, RNA in situ) PMID:22077099; 2 more
- lfng: (Segmentation:10-13 somites, RNA in situ); (Segmentation:5-9 somites, RNA in situ); 1 more
- lima1a: (Segmentation:1-4 somites, RNA in situ); (Segmentation:5-9 somites, RNA in situ); 1 more
- lin28ab (lin-28 RNA binding posttranscriptional regulator Ab): (Segmentation:1-4 somites, RNA in situ); (Segmentation:5-9 somites, RNA in situ); 1 more
- lmf2b: (Segmentation:1-4 somites, RNA in situ); (Segmentation:10-13 somites, RNA in situ); 1 more
- mafba: (Gastrula:Bud, RNA in situ) PMID:9425134
- map3k4: (Segmentation:10-13 somites, RNA in situ); (Segmentation:5-9 somites, RNA in situ); 1 more
- marcksl1a: (Segmentation:5-9 somites, RNA in situ); (Segmentation:1-4 somites, RNA in situ); 1 more
- marveld1: (Segmentation:5-9 somites, RNA in situ); (Segmentation:1-4 somites, RNA in situ); 1 more
- meis1b: (Segmentation:10-13 somites, RNA in situ); (Segmentation:5-9 somites, RNA in situ); 1 more
- meis2b: (Segmentation:1-4 somites, RNA in situ); (Segmentation:5-9 somites, RNA in situ); 1 more
- meis3: (Segmentation:1-4 somites, RNA in situ) PMID:23937294; (Segmentation:1-4 somites, RNA in situ) PMID:29496480; 1 more
- mid1ip1l: (Segmentation:10-13 somites, RNA in situ); (Segmentation:5-9 somites, RNA in situ); 1 more
- mpped2: (Segmentation:5-9 somites, RNA in situ); (Segmentation:1-4 somites, RNA in situ); 1 more
- ndel1b: (Segmentation:10-13 somites, RNA in situ); (Segmentation:1-4 somites, RNA in situ); 1 more
- neo1a: (Gastrula:Bud, RNA in situ) PMID:31399534
- neurog1: (Segmentation:1-4 somites, RNA in situ) PMID:15581883; (Segmentation:1-4 somites, RNA in situ) PMID:15169758; 6 more
- nherf1a: (Segmentation:10-13 somites, RNA in situ); (Segmentation:5-9 somites, RNA in situ); 1 more
- nisch: (Segmentation:1-4 somites, RNA in situ); (Segmentation:5-9 somites, RNA in situ); 1 more
- nrp2b: (Segmentation:10-13 somites, RNA in situ); (Segmentation:1-4 somites, RNA in situ); 1 more
- nxn: (Segmentation:1-4 somites, RNA in situ); (Segmentation:10-13 somites, RNA in situ); 1 more
- olig4: (Segmentation:1-4 somites, RNA in situ) PMID:15731351
- osgn1: (Segmentation:5-9 somites, RNA in situ); (Segmentation:1-4 somites, RNA in situ); 1 more
- otpb: (Segmentation:10-13 somites, RNA in situ); (Segmentation:1-4 somites, RNA in situ); 2 more
- pax2a: (Gastrula:Bud, RNA in situ) PMID:18407549; (Segmentation:5-9 somites, RNA in situ) PMID:21467072
- pax6a: (Segmentation:1-4 somites, RNA in situ); (Segmentation:10-13 somites, RNA in situ); 2 more
- pax6b: (Segmentation:1-4 somites, RNA in situ); (Segmentation:10-13 somites, RNA in situ); 1 more
- pdzrn3b: (Segmentation:5-9 somites, RNA in situ) PMID:22252497; (Segmentation:1-4 somites, RNA in situ) PMID:22252497
- phlda1: (Segmentation:1-4 somites, RNA in situ); (Segmentation:10-13 somites, RNA in situ); 1 more
- plekhh1 (pleckstrin homology, MyTH4 and FERM domain containing H1): (Segmentation:1-4 somites, RNA in situ) PMID:17065323
- pou5f3: (Segmentation:5-9 somites, RNA in situ); (Segmentation:10-13 somites, RNA in situ); 2 more
- ppp1r14ab: (Segmentation:5-9 somites, RNA in situ); (Segmentation:10-13 somites, RNA in situ); 1 more
- ptgdsb.2: (Segmentation:10-13 somites, RNA in situ); (Segmentation:1-4 somites, RNA in situ); 1 more
- rap1b: (Segmentation:5-9 somites, RNA in situ); (Segmentation:1-4 somites, RNA in situ); 1 more
- raraa: (Gastrula:Bud, RNA in situ) PMID:16455309; (Segmentation:5-9 somites, RNA in situ); 4 more
- rarab: (Segmentation:10-13 somites, RNA in situ); (Segmentation:1-4 somites, RNA in situ) PMID:16455309; 2 more
- rgcc: (Segmentation:10-13 somites, RNA in situ); (Segmentation:1-4 somites, RNA in situ); 1 more
- rgma: (Gastrula:Bud, RNA in situ) PMID:31399534
- rgmd: (Segmentation:5-9 somites, RNA in situ); (Segmentation:1-4 somites, RNA in situ); 1 more
- rnd3a: (Segmentation:1-4 somites, RNA in situ); (Segmentation:5-9 somites, RNA in situ); 1 more
- rnpep (arginyl aminopeptidase (aminopeptidase B)): (Segmentation:1-4 somites, RNA in situ); (Segmentation:10-13 somites, RNA in situ); 1 more
- rras2 (RAS related 2): (Segmentation:1-4 somites, RNA in situ); (Segmentation:10-13 somites, RNA in situ); 1 more
- sall4: (Segmentation:10-13 somites, RNA in situ); (Segmentation:5-9 somites, RNA in situ); 1 more
- sb:cb288: (Segmentation:10-13 somites, RNA in situ); (Segmentation:1-4 somites, RNA in situ); 1 more
- sb:cb312: (Segmentation:10-13 somites, RNA in situ); (Segmentation:5-9 somites, RNA in situ); 1 more
- sb:cb592: (Segmentation:10-13 somites, RNA in situ); (Segmentation:5-9 somites, RNA in situ); 1 more
- sb:cb793: (Segmentation:5-9 somites, RNA in situ); (Segmentation:1-4 somites, RNA in situ); 1 more
- sb:cb846: (Segmentation:1-4 somites, RNA in situ); (Segmentation:5-9 somites, RNA in situ); 1 more
- scarb2a: (Segmentation:5-9 somites, RNA in situ); (Segmentation:10-13 somites, RNA in situ); 1 more
- sema3d: (Segmentation:1-4 somites, RNA in situ) PMID:16971468; (Segmentation:5-9 somites, RNA in situ) PMID:16971468
- sema3fb: (Segmentation:1-4 somites, RNA in situ); (Segmentation:10-13 somites, RNA in situ); 1 more
- serinc5 (serine incorporator 5): (Segmentation:10-13 somites, RNA in situ); (Segmentation:5-9 somites, RNA in situ); 1 more
- sfrp1a: (Segmentation:1-4 somites, RNA in situ) PMID:16504595
- sfrp5: (Segmentation:1-4 somites, RNA in situ); (Segmentation:10-13 somites, RNA in situ); 1 more
- shha (sonic hedgehog signaling molecule a): (Segmentation:5-9 somites, RNA in situ) PMID:8269519
- si:ch211-152c2.3: (Segmentation:1-4 somites, RNA in situ); (Segmentation:10-13 somites, RNA in situ); 1 more
- si:ch211-170d8.2: (Segmentation:5-9 somites, RNA in situ); (Segmentation:1-4 somites, RNA in situ); 1 more
- sipa1l1: (Segmentation:1-4 somites, RNA in situ); (Segmentation:10-13 somites, RNA in situ); 1 more
- skida1: (Segmentation:1-4 somites, RNA in situ); (Segmentation:5-9 somites, RNA in situ); 1 more
- slc25a12: (Segmentation:5-9 somites, RNA in situ); (Segmentation:1-4 somites, RNA in situ); 1 more
- sox11a: (Segmentation:1-4 somites, RNA in situ); (Segmentation:10-13 somites, RNA in situ); 1 more
- sox13: (Segmentation:5-9 somites, RNA in situ); (Segmentation:10-13 somites, RNA in situ); 1 more
- sox1a: (Segmentation:5-9 somites, RNA in situ); (Segmentation:1-4 somites, RNA in situ) PMID:16408288; 2 more
- sox2: (Gastrula:90%-epiboly, RNA in situ) PMID:19111617; (Segmentation:5-9 somites, RNA in situ); 3 more
- sox21a: (Segmentation:1-4 somites, RNA in situ); (Segmentation:10-13 somites, RNA in situ); 1 more
- sox3: (Segmentation:10-13 somites, RNA in situ); (Segmentation:5-9 somites, RNA in situ); 2 more
- sox9a: (Segmentation:1-4 somites, RNA in situ) PMID:17239227
- sp8a: (Segmentation:10-13 somites, RNA in situ); (Segmentation:1-4 somites, RNA in situ); 1 more
- sp8b: (Segmentation:10-13 somites, RNA in situ); (Segmentation:5-9 somites, RNA in situ); 1 more
- spry4: (Segmentation:1-4 somites, RNA in situ); (Segmentation:10-13 somites, RNA in situ); 1 more
- stk40: (Segmentation:1-4 somites, RNA in situ); (Segmentation:10-13 somites, RNA in situ); 1 more
- stra6: (Segmentation:1-4 somites, RNA in situ); (Segmentation:10-13 somites, RNA in situ); 1 more
- sulf2a: (Segmentation:10-13 somites, RNA in situ); (Segmentation:5-9 somites, RNA in situ); 1 more
- tead1a: (Segmentation:5-9 somites, RNA in situ); (Segmentation:1-4 somites, RNA in situ); 1 more
- tfe3a (transcription factor binding to IGHM enhancer 3a): (Segmentation:10-13 somites, RNA in situ); (Segmentation:1-4 somites, RNA in situ); 1 more
- tiparp: (Segmentation:5-9 somites, RNA in situ); (Segmentation:1-4 somites, RNA in situ); 1 more
- tpbg1b: (Segmentation:1-4 somites, RNA in situ); (Segmentation:5-9 somites, RNA in situ); 1 more
- tpm3: (Segmentation:5-9 somites, RNA in situ); (Segmentation:1-4 somites, RNA in situ); 1 more
- tshz1: (Segmentation:1-4 somites, RNA in situ) PMID:17035100
- twist1b: (Segmentation:1-4 somites, RNA in situ) PMID:17685477
- uacab: (Segmentation:1-4 somites, RNA in situ); (Segmentation:10-13 somites, RNA in situ); 1 more
- vox: (Segmentation:10-13 somites, RNA in situ); (Segmentation:5-9 somites, RNA in situ); 1 more
- wnt4: (Segmentation:10-13 somites, RNA in situ); (Segmentation:5-9 somites, RNA in situ); 1 more
- wnt8b: (Segmentation:1-4 somites, RNA in situ); (Segmentation:5-9 somites, RNA in situ); 1 more
- zeb2a: (Segmentation:5-9 somites, RNA in situ); (Segmentation:1-4 somites, RNA in situ); 1 more
- zfp36l1a: (Segmentation:5-9 somites, RNA in situ); (Segmentation:1-4 somites, RNA in situ); 1 more
- zic1: (Segmentation:5-9 somites, RNA in situ); (Segmentation:10-13 somites, RNA in situ); 2 more
- zic2a: (Segmentation:1-4 somites, RNA in situ) PMID:18248235; (Segmentation:1-4 somites, RNA in situ) PMID:17503076
- zic2b: (Segmentation:1-4 somites, RNA in situ) PMID:17503076; (Gastrula:Bud, RNA in situ) PMID:23937294
- zic3: (Segmentation:5-9 somites, RNA in situ); (Segmentation:10-13 somites, RNA in situ); 3 more
- zic4: (Segmentation:1-4 somites, RNA in situ); (Segmentation:1-4 somites, RNA in situ) PMID:17503076; 2 more
- zic5: (Segmentation:1-4 somites, RNA in situ) PMID:17503076
- zic6: (Segmentation:1-4 somites, RNA in situ) PMID:17503076
- znf703: (Segmentation:1-4 somites, RNA in situ); (Segmentation:5-9 somites, RNA in situ); 1 more
